# gliosarcoma

Organism: Homo sapiens
Source: DisGeNET, all sources
Class: Neoplastic Process

Score 0.3 or more (16):
- MGMT (O-6-methylguanine-DNA methyltransferase)
- IDH1 (isocitrate dehydrogenase (NADP(+)) 1)
- TP53 (tumor protein p53)
- EGFR (epidermal growth factor receptor)
- VEGFA (vascular endothelial growth factor A)
- CYP2B6 (cytochrome P450 family 2 subfamily B member 6)
- CYP2C18 (cytochrome P450 family 2 subfamily C member 18)
- FGFR1 (fibroblast growth factor receptor 1)
- FGFR3 (fibroblast growth factor receptor 3)
- NFKBIA (NFKB inhibitor alpha)
- POR (cytochrome p450 oxidoreductase)
- PPARG (peroxisome proliferator activated receptor gamma)
- TACC1 (transforming acidic coiled-coil containing protein 1)
- LZTR1 (leucine zipper like post translational regulator 1)
- TACC3 (transforming acidic coiled-coil containing protein 3)
- SEPTIN14 (septin 14)

Score 0.1 to 0.3 (2):
- PTGS1 (prostaglandin-endoperoxide synthase 1)
- PTGS2 (prostaglandin-endoperoxide synthase 2)

Score below 0.1, mostly text-mined (62):
- BRAF (B-Raf proto-oncogene, serine/threonine kinase)
- CCK (cholecystokinin)
- CDKN2A (cyclin dependent kinase inhibitor 2A)
- IDH2 (isocitrate dehydrogenase (NADP(+)) 2)
- PDGFRA (platelet derived growth factor receptor alpha)
- PTEN (phosphatase and tensin homolog)
- SOX2 (SRY-box transcription factor 2)
- ABCA4 (ATP binding cassette subfamily A member 4)
- AIF1 (allograft inflammatory factor 1)
- AKT1 (AKT serine/threonine kinase 1)
- TSPO (translocator protein)
- CCKBR (cholecystokinin B receptor)
- CD70 (CD70 molecule)
- CDK4 (cyclin dependent kinase 4)
- CTNNB1 (catenin beta 1)
- CYP3A4 (cytochrome P450 family 3 subfamily A member 4)
- DCK (deoxycytidine kinase)
- EGF (epidermal growth factor)
- ESR1 (estrogen receptor 1)
- GFAP (glial fibrillary acidic protein)
- GJA1 (gap junction protein alpha 1)
- GNA12 (G protein subunit alpha 12)
- H3-3A (H3.3 histone A)
- H3-3B (H3.3 histone B)
- HGF (hepatocyte growth factor)
- IFI27 (interferon alpha inducible protein 27)
- IL2 (interleukin 2)
- IL13 (interleukin 13)
- KIT (KIT proto-oncogene, receptor tyrosine kinase)
- MDM2 (MDM2 proto-oncogene)
- KITLG (KIT ligand)
- MMP9 (matrix metallopeptidase 9)
- GNE (glucosamine (UDP-N-acetyl)-2-epimerase/N-acetylmannosamine kinase)
- PDGFA (platelet derived growth factor subunit A)
- PIK3CA (phosphatidylinositol-4,5-bisphosphate 3-kinase catalytic subunit alpha)
- PIK3CB (phosphatidylinositol-4,5-bisphosphate 3-kinase catalytic subunit beta)
- PIK3CD (phosphatidylinositol-4,5-bisphosphate 3-kinase catalytic subunit delta)
- PIK3CG (phosphatidylinositol-4,5-bisphosphate 3-kinase catalytic subunit gamma)
- PLAU (plasminogen activator, urokinase)
- PSMD9 (proteasome 26S subunit, non-ATPase 9)
- RB1 (RB transcriptional corepressor 1)
- CCL2 (C-C motif chemokine ligand 2)
- ADAM17 (ADAM metallopeptidase domain 17)
- TFPI (tissue factor pathway inhibitor)
- TTC4 (tetratricopeptide repeat domain 4)
- URI1 (URI1 prefoldin like chaperone)
- TNFRSF6B (TNF receptor superfamily member 6b)
- PROM1 (prominin 1)
- AIFM1 (apoptosis inducing factor mitochondria associated 1)
- PPIG (peptidylprolyl isomerase G)
- LHFPL6 (LHFPL tetraspan subfamily member 6)
- ZNRD2 (zinc ribbon domain containing 2)
- DCTN6 (dynactin subunit 6)
- TMED7 (transmembrane p24 trafficking protein 7)
- TNFRSF12A (TNF receptor superfamily member 12A)
- STOML3 (stomatin like 3)
- FREM2 (FRAS1 related extracellular matrix 2)
- TICAM2 (TIR domain containing adaptor molecule 2)
- TMED7-TICAM2 (TMED7-TICAM2 readthrough)
- LOC110806263
- H3P23 (H3 histone pseudogene 23)
- H3P10 (H3 histone pseudogene 10)

UMLS: C0206726
